# autoinflammatory syndrome with cytopenia, hyperzincemia, and hypercalprotectinemia

Organism: Homo sapiens
Source: Alliance of Genome Resources disease annotations
Evidence codes: IAGP association of genotype and phenotype

A vitamin metabolic disorder characterized by recurrent infections, hepatosplenomegaly, anemia (unresponsive to iron supplementation) and chronic systemic inflammation in the presence of high plasma concentrations of zinc and calprotectin that has material basis in heterozygous mutation in the PSTPIP1 gene on chromosome 15q24.

Associated genes (1):
- PSTPIP1 (proline-serine-threonine phosphatase interacting protein 1): implicated, IAGP

Identifier: DOID:0061185
Synonyms: AICZC; hyperzincemia with functional zinc depletion; HZHC syndrome
Parent terms: is a vitamin metabolic disorder; is a autosomal dominant disease; is a Hyperzincemia and Hypercalprotectinemia
